positive regulation of fibroblast apoptotic process
Gallus gallus, Gene Ontology annotations

Any process that activates or increases the frequency, rate or extent of fibroblast apoptotic process.

Identifier: GO:2000271
Parent terms: is a positive regulation of apoptotic process; is a regulation of fibroblast apoptotic process
Regulates: positively regulates fibroblast apoptotic process
Aspect: biological process
Evidence codes: IBA biological aspect of ancestor; IEA electronic annotation; ISS sequence or structural similarity

Genes annotated directly (3):
- BTG1 (BTG anti-proliferation factor 1): involved in, ISS
- SFRP1 (secreted frizzled related protein 1): involved in, IEA
- STK17A (serine/threonine kinase 17a): involved in, IBA; IEA
